apoptotic DNA fragmentation
Sus scrofa, Gene Ontology annotations

The cleavage of DNA during apoptosis, which usually occurs in two stages: cleavage into fragments of about 50 kbp followed by cleavage between nucleosomes to yield 200 bp fragments.

Identifier: GO:0006309
Synonyms: DNA catabolic process during apoptosis; DNA catabolism during apoptosis; DNA fragmentation involved in apoptotic nuclear change; endonucleolytic DNA catabolic process involved in apoptosis
Parent terms: is a DNA catabolic process; part of apoptotic nuclear changes
Aspect: biological process
Evidence codes: IBA biological aspect of ancestor; IEA electronic annotation; ISS sequence or structural similarity

Genes annotated directly (11):
- DFFA (DNA fragmentation factor subunit alpha): involved in, IEA
- DFFB (DNA fragmentation factor subunit beta): involved in, IEA; IBA
- DICER1 (dicer 1, ribonuclease III): involved in, IBA
- DNASE1L3 (deoxyribonuclease 1L3): involved in, IBA; IEA
- DNASE2 (deoxyribonuclease 2, lysosomal): involved in, IBA; IEA
- DNASE2B (deoxyribonuclease 2 beta): involved in, IBA; IEA
- ENDOG (endonuclease G): involved in, IBA
- EXOG (exo/endonuclease G): involved in, IBA
- FOXL2 (forkhead box L2): involved in, ISS
- NME1 (NME/NM23 nucleoside diphosphate kinase 1): involved in, IEA
- VPS54 (VPS54 subunit of GARP complex): involved in, IEA
